Gene set: calciumdependent
Species: Homo sapiens
Database: Harmonizome dataset GeneRIF Biological Term Annotations
Set type: biological term
Association: gene-biological term associations from literature-supported statements describing functions of genes
Measurement: association by literature curation

Genes (96):
S100A9, RYR2, ITPR3, PPP3CA, VSNL1, KAT2B, FLT1, NCS1, AKAP12, PLN, DUOX1, ICAM1, FBLN5, SOD1, MASP1, NUCLEOLIN, EEA1, ADCYAP1R1, PROC, MYO5A, SDF4, TLR4, CHRM1, MAPK3, IQGAP1,
S100B, CAMK4, CABP1, JAG1, DRD2, BRAF, LDLR, NOTCH1, B3GAT1, PRKCD, PDE3A, PINK1, RAC1, CAPN1, APOE, SCN5A, NPR2, S100A8, ANXA2, STK17B, CALM1, HMOX2, PTEN, EFEMP1, MMP1,
DST, PTH1R, KCNMB2, PLSCR1, NUCB2, KCNMB1, ERBB2, PDE4A, HSPA5, PSEN1, TRPV1, PTK2B, ITGAL, DNM1L, KCNN4, SFTPD, DSG1, IGFBP5, PRKCZ, BCL2, P2RX2, ATXN3, ANO1, ATAD3A, TTN,
TACR1, CXCL8, TRPA1, SYNPO, CADPS, PRF1, SP1, PRKCA, RELA, EFEMP2, MAPK1, ANXA7, CACNA1C, CYP19A1, MMP26, CREB1, TRPM5, ERAP1, ANXA6, PLA2G4A, BCR
